microRNA set: positive regulation of mitotic metaphase/anaphase transition (GO:0045842)
Species: Rattus norvegicus
Database: miEAA, GO Annotations indirect mature

microRNAs (2):
- rno-miR-106b-5p
- rno-miR-93-5p
